Organism: Mus musculus
Source: Rat Genome Database disease ontology annotations
Evidence codes: IMP mutant phenotype; ISO sequence orthology

Genes annotated directly (27):
- Dhx37 (DEAH-box helicase 37): ISO from ClinVar PMID:25741868
- Magel2 (MAGE family member L2): ISO from ClinVar PMID:24076603
- Akr1c20 (aldo-keto reductase family 1, member C20): ISO from CTD PMID:25304492
- C2cd3 (C2 calcium-dependent domain containing 3): ISO from ClinVar PMID:25741868
- Nfix (nuclear factor I/X): ISO from ClinVar PMID:25741868
- Hesx1 (homeobox gene expressed in ES cells): ISO from ClinVar PMID:19093031
- Hsd17b3 (hydroxysteroid (17-beta) dehydrogenase 3): ISO from CTD PMID:17071532; ISO PMID:8075637
- Cbx2 (chromobox 2): IMP PMID:9641679; ISO from ClinVar
- Nr5a1 (nuclear receptor subfamily 5, group A, member 1): ISO from ClinVar PMID:25741868
- Akr1c18 (aldo-keto reductase family 1, member C18): ISO from CTD PMID:25304492
- Akr1c21 (aldo-keto reductase family 1, member C21): ISO from CTD PMID:25304492
- Frem2 (Fras1 related extracellular matrix protein 2): ISO from ClinVar PMID:18203166
- Ogt (O-linked N-acetylglucosamine (GlcNAc) transferase (UDP-N-acetylglucosamine:polypeptide-N-acetylglucosaminyl transferase)): ISO from ClinVar PMID:25741868
- Por (cytochrome p450 oxidoreductase): ISO from ClinVar PMID:25741868
- Wt1 (WT1 transcription factor): ISO from ClinVar PMID:25145932
- Arx (aristaless related homeobox): ISO from ClinVar PMID:25741868
- Srd5a2 (steroid 5 alpha-reductase 2): ISO from ClinVar PMID:10718838
- Ar (androgen receptor): ISO from ClinVar PMID:10359561
- Tbce (tubulin-specific chaperone E): ISO from ClinVar PMID:16199547
- Myrf (myelin regulatory factor): ISO from ClinVar PMID:25741868
- Amh (anti-Mullerian hormone): susceptibility, ISO PMID:1483695
- Kif1a (kinesin family member 1A): ISO from ClinVar PMID:25741868
- Lhcgr (luteinizing hormone/choriogonadotropin receptor): ISO from CTD PMID:22615892
- Flna (filamin, alpha): ISO from ClinVar PMID:25741868
- Cyp21a1 (cytochrome P450, family 21, subfamily a, polypeptide 1): ISO from ClinVar PMID:20080860
- Ep300 (E1A binding protein p300): ISO from ClinVar PMID:25741868
- Cyp17a1 (cytochrome P450, family 17, subfamily a, polypeptide 1): ISO from ClinVar PMID:25741868

Genes annotated directly: ISO from ClinVar (18):
- Kmt5b (lysine methyltransferase 5B)
- Wwox (WW domain-containing oxidoreductase)
- Mamld1 (mastermind-like domain containing 1)
- Foxp1 (forkhead box P1)
- Prok2 (prokineticin 2)
- Dhh (desert hedgehog)
- Ccdc141 (coiled-coil domain containing 141)
- Map3k1 (mitogen-activated protein kinase kinase kinase 1)
- Gprc6a (G protein-coupled receptor, family C, group 6, member A)
- Ghrhr (growth hormone releasing hormone receptor)
- Kiss1 (KiSS-1 metastasis-suppressor)
- Sox4 (SRY (sex determining region Y)-box 4)
- Rxfp2 (relaxin/insulin-like family peptide receptor 2)
- Plxna3 (plexin A3)
- Spry4 (sprouty RTK signaling antagonist 4)
- Prop1 (paired like homeodomain factor 1)
- Fgfr2 (fibroblast growth factor receptor 2)
- Cacna1a (calcium channel, voltage-dependent, P/Q type, alpha 1A subunit)

Further genes annotated to more specific terms (294):
Abcc8, Actb, Actg1, Adamts16, Adnp, Aff3, Akr1c6, Alx4, Amhr2, Anapc10, Ankrd11, Anxa5, Apc, Arcn1, Arid1b, Armc9, Atp1a3, Atrx, Avpr1a, Avpr2, Bbip1, Bcl2l1, Bicd2, Bmp15, Bmpr2,
Bnc1, Brd4, Brf1, Btd, Cacna1d, Camk2b, Casp3, Cat, Cbl, Cdan1, Cdc45, Cdk13, Cftr, Chd4, Chd7, Chrm3, Chrng, Cic, Clpp, Cltc, Col11a1, Col2a1, Col4a4, Col5a1, Colec11,
Crebbp, Ctu2, Cul4b, Cyb5a, Cyp11a1, Cyp11b1, Cyp19a1, Cyp21a2-ps, Dap3, Dcc, Dhcr7, Dmrt1, Dmrt2, Dnmt3a, Dpagt1, Dync1h1, Dyrk1a, Ebf3, Eif2s3x, Elp4, Eral1, Erf, Esr1, Esr2, Ezh2,
Fancd2, Fancl, Fas, Fat4, Fbln1, Fbn1, Fbn2, Fgf8, Fgfr1, Fgfr3, Fkbp4, Fmr1, Foxa2, Foxred1, Fras1, Frmpd4, Fshr, Gata4, Gch1, Gfer, Gh, Glb1, Gli2, Gnas, Gnrh1,
Gnrhr, Gpn2, Gpx4, Greb1l, Grin2b, H6pd, Hars2, Hcfc1, Hdac2, Hdac8, Hhat, Hibch, Hnrnpk, Hoxd13, Hrob, Hs6st1, Hsd11b1, Hsd17b4, Hsd3b1, Hsf1, Htr4, Htra2, Igf1, Igf1r, Igfals,
Igfbp3, Il17rd, Il1rapl1, Il6st, Insl3, Insr, Iqgap1, Kansl1, Kat6a, Kat6b, Kat7, Kdm5a, Kif11, Kif4, Kiss1r, Klb, Kmt2a, Kmt2d, Kras, Lars2, Las1l, Lepr, Lgr4, Lhb, Lins1,
Lmna, Lrp2, Ltbp3, Map2k2, Map3k7, Masp1, Mcm9, Mecp2, Med13l, Mefv, Megf8, Mettl23, Mfsd2a, Mks1, Mrpl49, Mrps22, Msx1, mt-Te, Naa15, Naa30, Nf1, Nfkbia, Ngf, Nhlh2, Nipbl,
Nlgn3, Nono, Nos2, Nr0b1, Nr2f2, Nr3c1, Nrxn1, Nsd1, Nsd2, Nup107, Nup188, Ocrl, Orc1, Otoa, Otx2, Pax3, Pax6, Pclo, Pde8b, Pex5, Phf6, Phip, Pik3ca, Pkd1, Plekhg2,
Plod1, Pmm2, Pnpla6, Pold1, Pole, Polg, Polr3b, Pou6f2, Pparg, Ppm1d, Ppp1cb, Ppp1r21, Ppp2r3c, Ppp2r5d, Prkar1a, Prl, Prl3c1, Prokr2, Psmc3ip, Ptch1, Ptchd1, Pten, Ptgs2, Ptpn11, Puf60,
Rab3gap1, Rac1, Rbbp5, Rela, Ren1, Rft1, Rps6ka3, Rspo1, Ryr1, Scn2a, Sema3f, Setd5, Sh3bp2, Sin3a, Slc26a2, Slc35a2, Slc5a2, Smad4, Smarca2, Smarca4, Smchd1, Sod1, Sod2, Sohlh1, Sos1,
Sox10, Sox11, Sox8, Sox9, Spidr, Sptan1, Sra1, Srcap, Sry, Stag2, Star, Stat1, Sts, Stxbp1, Syne1, Syne2, Szt2, Tac2, Tacr3, Taf1, Taf6, Tafazzin, Tanc2, Tcf12, Tcf4,
Thoc6, Tmco1, Trip12, Tspyl1, Twnk, Tyro3, Ube2a, Usp9x, Vars2, Vdr, Wdr11, Wdr44, Wdr81, Wnt4, Zbtb20, Zc4h2, Zfpm2, Znrf3, Zswim7

Disease: disorder of sexual development
A gonadal disease that is characterized by atypical development of chromosomal, gonadal, or anatomic sex.
Identifier: DOID:1923
Synonyms: ambiguous genitalia; disorder of sexual differentiation; Disorders of Sex Development; disorders of sexual development; genital ambiguities; Genital Ambiguity
Parent terms: is a gonadal disease; is a Urogenital Abnormalities
Child terms with annotated genes: Mullerian aplasia and hyperandrogenism (1); methemoglobinemia and ambiguous genitalia (1); cryptorchidism (181); hyperandrogenism (8); gynecomastia (23); gonadal dysgenesis (66); pseudohermaphroditism (7); androgen insensitivity syndrome (4); Adrenogenital Syndrome (25); Campomelic Dysplasia with Autosomal Sex Reversal (1); Sex Chromosome Disorders of Sex Development (40); 46, XY Disorders of Sex Development (57); 46, XX Disorders of Sex Development (42); Ovotesticular Disorders of Sex Development (1); Microcephaly, Facial Dysmorphism, Renal Agenesis, and Ambiguous Genitalia Syndrome (1)
